Organism: Homo sapiens
Source: Enrichr library Rummagene signatures
Set type: gene sets mined from supplementary tables of open-access papers
Resource: https://rummagene.com/

Labelled down (24):
IL20RB IL6 HMX2 HAL LDLRAD1 FFAR4 PTPRR GP1BA ASB5 HSPB8 ADAM22 NIPAL1 NYAP1 ABCA13 IFNLR1 PTX3 SEMA6D CYGB MYBPHL TFAP2C CFAP52 SPOCK1 RNF150 LRRTM2

Set: PMC8755441-mmc3.xlsx-IRF7-down-Symbol
Study: PMC8755441
